microRNA set: GO0051928 positive regulation of calcium ion transport
Species: Mus musculus
Database: miEAA, miRWalk GO mature

microRNAs (17):
- mmu-let-7b-5p
- mmu-miR-149-5p
- mmu-miR-15a-5p
- mmu-miR-17-5p
- mmu-miR-181a-5p
- mmu-miR-190a-5p
- mmu-miR-19b-3p
- mmu-miR-223-3p
- mmu-miR-26a-5p
- mmu-miR-301b-3p
- mmu-miR-324-3p
- mmu-miR-34b-5p
- mmu-miR-362-5p
- mmu-miR-425-5p
- mmu-miR-541-5p
- mmu-miR-7b-5p
- mmu-miR-9-5p
